Organism: Homo sapiens
Source: Human Phenotype Ontology gene annotations

Genes with this phenotype in their diseases (3):
- HLA-B (major histocompatibility complex, class I, B): Takayasu arteritis (ORPHA:3287, frequent)
- IL12B (interleukin 12B): Takayasu arteritis (ORPHA:3287, frequent)
- MLX (MAX dimerization protein MLX): Takayasu arteritis (ORPHA:3287, frequent)

Phenotype: Asymmetric blood pressure between arms
A substantial difference in blood pressure (e.g., 20 mmHg) between the right and left arms.
Identifier: HP:6000945
Parent terms: is a Asymmetric blood pressure between limbs
